Gene list: guided
Species: Homo sapiens
Database: Harmonizome dataset GeneRIF Biological Term Annotations
Set type: biological term
Association: gene-biological term associations from literature-supported statements describing functions of genes
Measurement: association by literature curation

Genes (12):
AGO2, CTSB, CYP2B6, DIAPH1, DIAPH2, DIAPH3, HTR4, IL7R, MET, MMP14, RAD51, VASP
